Cell type: Excitatory neuron, Neocortex
Species: Homo sapiens
Database: CellMarker 2.0
Cell Ontology: CL:0008030
Papers: An atlas of cortical arealization identifies dynamic molecular signatures. Nature 2021 (PMID 34616070)
Tissue: Neocortex
Condition: normal

Marker genes (2):
- SATB2 (SATB homeobox 2): experiment (PMID 34616070)
- BCL11B (BCL11 transcription factor B): experiment (PMID 34616070)
